regulation of protein import into nucleus
Homo sapiens, Harmonizome dataset GO Biological Process Annotations

Any process that modulates the frequency, rate or extent of movement of proteins from the cytoplasm to the nucleus. (Gene Ontology, GO_0042306)

Link: http://amigo.geneontology.org/amigo/term/GO:0042306
Set type: biological process
Association: gene-biological process associations from curated gene annotations
Measurement: association by literature curation

Genes (150):
NLRP12, C1QTNF3, RBPMS, PRDX1, MXI1, THRA, DAB2IP, APOD, TLR7, STING1, HYAL2, G3BP2, KPNA1, SRI, PPP3CB, HSP90AB1, TXN, CHERP, CDKN1A, CCDC22, ANGPT1, BMPR1A, FBXW11, SMO, HDAC3,
CCL19, PARP1, LITAF, AGTR2, FAF1, NODAL, DACT1, PARP10, BMP7, PKD2, RIGI, TGFBR1, UACA, DMAP1, LEP, TLR3, TLR9, TNFRSF1A, PIK3R2, EDA, SIRT1, MDFIC, CD36, BCL3, MAPK14,
CHP1, BMP4, TNF, DAB2, NLRP3, EDAR, JAK2, GREM1, CDH1, IL10, BAMBI, EGFR, CDK1, NFKBIL1, SEMA5A, APC2, GNAQ, AKAP6, NFKBIE, PPP3CA, LACRT, PPM1B, TGFB1, TONSL, SFRP2,
SPHK1, SFRP5, CD27, AXIN2, IL18, TEK, IL1B, CYLD, IL23A, ZPR1, ERBB4, MBTPS1, EGF, PKIA, GAS6, SMAD4, PBLD, TACC3, CHP2, IL18R1, TLR2, WNT3A, FLNA, TPR, MAPK7,
NFKBIA, JUP, MDFI, TBC1D10C, IGF1, RAB23, OGG1, MED1, ECT2, CABP1, PTGS2, PPP3R1, TLR4, DACT3, SUFU, KANK1, GLI3, WWTR1, IL6, NF1, GSK3B, SMAD3, AXIN1, FZD1, TNFSF14,
UBR5, TRIM28, IPO5, PIK3R1, PKD1, FZD7, CSF3, SNAI2, PPM1A, FAM89B, MTOR, PSMD10, PDE2A, RHOA, TRIP6, DYRK2, PKIG, IL12B, ZIC1, SLC9A1, MAVS, TGFB3, SHH, RBCK1, EMD
